Organism: Escherichia coli K-12
Source: Gene Ontology annotations
Aspect: molecular function
Evidence codes: IBA biological aspect of ancestor; IDA direct assay; IEA electronic annotation; NAS non-traceable author statement

Genes annotated directly (5):
- btuF (vitamin B12 ABC transporter periplasmic binding protein): enables, IDA PMID:11790740; IEA
- eutB (ethanolamine ammonia-lyase subunit alpha): enables, IEA
- eutC (ethanolamine ammonia-lyase subunit beta): enables, IEA
- metH (cobalamin-dependent methionine synthase): enables, IDA PMID:2271698; IDA PMID:23251906; IDA PMID:8572314; IEA
- scpA (methylmalonyl-CoA mutase): enables, IDA PMID:10769117; IEA; IBA

Complexes and other annotated entities (2):
- Cobalamin outer membrane transporter complex: enables, NAS PMID:28429713
- Cobalamin ABC transporter complex: enables, IDA PMID:23000901

GO term: cobalamin binding
Binding to cobalamin (vitamin B12), a water-soluble vitamin characterized by possession of a corrin nucleus containing a cobalt atom.
Identifier: GO:0031419
Synonyms: vitamin B12 binding
Parent terms: is a vitamin binding; is a tetrapyrrole binding; is a heterocyclic compound binding
